Constipation
Homo sapiens, Harmonizome dataset CTD Gene-Disease Associations

Link: http://ctdbase.org/detail.go?type=disease&acc=MESH:D003248
Set type: disease
Association: gene-disease associations by manual literature curation
Measurement: association by literature curation

Genes (297):
GCG, PON1, POMC, GPBAR1, CYP3A4, ABCB1, CYP2D6, TNF, SLC22A2, CASP3, PRL, KCNH2, BAX, MAPK1, MAPK3, CASP7, CAT, CYP2C9, AKT1, VEGFA, FAS, CYP1A2, BCL2, IL10, GSTP1,
IL6, FOS, PARP1, IL1B, ICAM1, TAGLN, NUPR1, CYP2C19, CCL2, BDNF, TP53, IL2, SOD2, MAPK14, SOD1, ABCC2, IL1A, RRM2, NFKB1, CASP8, HMOX1, CXCL8, SLC2A3, RELA, CASP9,
HTR2C, EGR1, STAT3, CTNNB1, FABP1, NR3C1, DRD2, NR1I2, IL4, F3, CDKN1A, MAPK8, ALDH1A1, CES2, INHBE, NFKBIA, CDKN2C, BCL2L1, GADD45A, DDIT3, GDPD3, SLC22A5, CDK2, SLC6A4, ATF3,
ABCB11, HMGB2, NPY, JUN, UGT1A1, TOP2A, SLC22A1, VIM, HMGCS1, MCL1, CTSL, XIAP, GSK3B, CYP2C8, CTSD, ABCG2, TGFB1, TIMP1, TAC1, CYP1A1, TNFAIP3, REN, PHYH, FNDC4, GUSB,
CCNB1, SCD, VCAM1, BIRC2, ASNS, DEPP1, CYP3A5, CFLAR, CYCS, PPP1R15A, OPRM1, PTGS2, BAK1, INS, SERPINE1, BECN1, ABCC1, CDK1, NPPA, LSS, FASLG, ERBB2, ATF5, SREBF1, IFNG,
CXCL1, BIRC5, ABCB4, TH, TNFSF10, HSPB1, AVP, AIFM1, TNFRSF10B, LHB, NR0B2, CASP1, ABCC4, GAL, CCL3, CCND1, HERPUD1, PLA2G4A, HSPD1, STMN1, EPHX1, COMT, BIRC3, HTR1A, EPO,
SRGN, ADRB1, CALCA, NBN, BUB3, PCNA, MKI67, CRH, RRM2B, GPX1, H2AX, CCL5, ABCC3, BRCA1, DRD1, SERPINA3, MYC, FGF2, OPRK1, WIPI1, HTR3A, MPO, CREM, GNAI2, GEM,
ODC1, GAMT, MGMT, SLC22A4, AGT, DPYD, CD44, SREBF2, NOS2, CDKN1B, OXT, NFE2L2, NKAIN1, PRKCD, MAPK9, EGF, GFAP, PLAU, EGR2, MMP9, SPARC, TYMS, RB1, KPNA2, PRC1,
FCGR2B, FN1, BNIP3, EPCAM, WEE1, PENK, TNFRSF1A, HTR2A, BBC3, THBS1, ST13, FSHB, TFAP2A, NGF, AKT2, CREB1, SLC22A7, HSPA8, TEX261, BCL2L11, DKK1, PPP1R1B, HPN, COL4A1, GDF15,
IRS1, CCNB2, TLR4, CCND3, TRIM2, GJA1, CAMK2A, RBM17, PDYN, SLC22A3, SPON1, IL1RN, HSPA1B, HRAS, CEBPB, GOT2, SGK1, TNFRSF10A, UNG, ZNF552, DUSP1, DIABLO, MELK, EGFR, GAD1,
FASN, HSPA1A, ID2, BIRC7, C3, POR, CD14, HRH1, CITED2, SULT2A1, NAIP, ALB, MSMO1, CCNE1, PTGS1, C1QA, ASAH1, PSAP, HSP90AA1, NQO1, STAT6, IL23A, SLC17A7, DNAJB1, DBH,
CP, NR1I3, RELN, STK4, KDM4B, GSTM1, GNAS, SLC22A8, CASP12, ERP29, OAT, F2, TPM1, SLC22A6, CCAR1, TCF7, IL1R1, PF4, IL12B, LOX, GADD45G, S100A9
